serotonin receptor signaling pathway
Drosophila melanogaster, Gene Ontology annotations

The series of molecular signals generated as a consequence of a serotonin receptor binding to one of its physiological ligands.

Identifier: GO:0007210
Synonyms: serotonin receptor signalling pathway
Parent terms: is a signal transduction; part of cellular response to dopamine
Child terms with annotated genes: adenylate cyclase-activating serotonin receptor signaling pathway (1)
Aspect: biological process
Evidence codes: IBA biological aspect of ancestor; IDA direct assay; IEA electronic annotation; IMP mutant phenotype; ISS sequence or structural similarity; TAS traceable author statement

Genes annotated directly (5):
- 5-HT1A (5-hydroxytryptamine (serotonin) receptor 1A): involved in, IDA PMID:23817146; IEA; ISS PMID:10908591
- 5-HT7 (5-hydroxytryptamine (serotonin) receptor 7): involved in, IDA PMID:23817146; ISS PMID:10908591
- 5-HT1B (5-hydroxytryptamine (serotonin) receptor 1B): involved in, IDA PMID:23817146; IEA; ISS PMID:10908591
- 5-HT2B (5-hydroxytryptamine (serotonin) receptor 2B): involved in, IDA PMID:23817146; IBA
- 5-HT2A (5-hydroxytryptamine (serotonin) receptor 2A): involved in, TAS PMID:11282322; IDA PMID:23817146; IMP PMID:23817146; IBA; 1 more
